Module: M15.36 Protein modification
Species: Homo sapiens
Database: BloodGen3 blood transcription modules
Module aggregate: A26
Method: co-expression across 16 blood transcriptome conditions

Genes (34):
ZNF207, ING1, OTULIN, CCNH, LXN, VPS26A, ZNF410, FAM241A, EIF4H, DYNLRB1, AMY1C, LOC642197, MAPK6, STAM, CBX1, AP5M1, YARS2, DPM1, CBX3, COPS5, PRKAG1, GTF2E2, TADA3, ARL8B, TRIP4,
RTCA, GPR65, GET1, B4GALT4, GPAA1, LOC653972, ACLY, PGAM4, SCD
